Phenotype: Thyrotoxicosis with diffuse goiter
Species: Homo sapiens
Database: Human Phenotype Ontology gene annotations
Identifier: HP:0011784
Parent terms: is a Hyperthyroidism
Child terms with annotated genes: Graves disease (6)

Genes with this phenotype in their diseases (4):
- KCNJ18 (potassium inwardly rectifying channel subfamily J member 18): Thyrotoxic periodic paralysis (ORPHA:79102, very frequent)
- TSHR (thyroid stimulating hormone receptor): Familial gestational hyperthyroidism (ORPHA:99819, very frequent); Familial hyperthyroidism due to mutations in TSH receptor (ORPHA:424, very frequent)
- GABRA3 (gamma-aminobutyric acid type A receptor subunit alpha3): Thyrotoxic periodic paralysis (ORPHA:79102, very frequent)
- CACNA1S (calcium voltage-gated channel subunit alpha1 S): Thyrotoxic periodic paralysis (ORPHA:79102, very frequent)

Further genes annotated to more specific terms (3):
AIRE, SLC12A3, CLCNKB
